GOBP_CAMP_PKA_SIGNAL_TRANSDUCTION
Mus musculus, MSigDB 2026.2.Mm, GO biological process

cAMP/PKA signal transduction

Exact source: GO:0141156

Members (91):
Adcy8, Adcyap1, Adcyap1r1, Adgrv1, Adipoq, Adora2b, Adrb2, Akap12, Akap6, Akap7, App, Atf1, Calcr, Chga, Creb1, Crebbp, Crem, Crh, Crhr1, Crhr2, Ece1, Edn1, Ednra, Ezr, Ghrh,
Ghrhr, Gip, Glp1r, Gm45837, Gpr3, Grin2b, Iapp, Insl3, Lpar1, Lrrk2, Mc1r, Mif, Mroh2b, Myom1, Nps, Npsr1, Nrxn1, Nucb2, Oprl1, Pde10a, Pde11a, Pde1a, Pde1b, Pde1c, Pde3a,
Pde3b, Pde4a, Pde4b, Pde4c, Pde4d, Pde5a, Pde6a, Pde6b, Pde6c, Pde7a, Pde7b, Pde8a, Pde8b, Pde9a, Pebp1, Pja1, Pja2, Pkia, Prkaca, Prkar1a, Prkar1b, Prkar2a, Prkar2b, Ptger3, Ptger4,
Rab13, Ramp3, Rbm12, Rps23rg1, Scn11a, Sct, Sctr, Sesn2, Sfn, Spatc1l, Srcap, Stk25, Taar1, Tcp11, Ucn, Vip
